Gene list: terminal bulb
Species: Caenorhabditis elegans
Database: WormEnrichr library Anatomy AutoRIF Predicted zscore
Set type: genes predicted for the term from their co-expression with genes already linked to it

Genes (200):
kin-2, glr-5, ccb-1, nlp-14, ptp-3, mec-1, trk-1, syg-1, clip-1, dep-1, tyra-3, unc-18, gpcp-1, glc-3, cpna-5, pdfr-1, max-1, pitp-1, ckr-2, H10E21.5, Y64G10A.7, unc-58, ilcr-1, sbt-1, atgp-1,
tbc-16, unc-103, tom-1, egl-8, shl-1, unc-80, mig-39, prhg-1, egl-2, dmsr-8, mpz-1, gar-1, rab-3, abts-3, K05F1.6, cka-2, DH11.5, klp-4, npr-2, tpa-1, unc-14, F10E7.9, exc-7, dop-2, pghm-1,
C06E7.2, C03H5.6, unc-53, T28D6.4, ZC581.9, unc-41, nep-21, lgc-56, lev-10, nssp-60, T28D6.5, F32B5.7, tax-6, unc-2, Y54G2A.26, dop-5, gar-2, lge-1, nlr-1, M03C11.1, nssp-70, cest-19, VM106R.1, srsy-2, kvs-3,
unc-73, sem-4, plc-1, slo-2, gbb-1, cfi-1, acy-1, rbf-1, unc-79, unc-7, frm-3, rig-3, rgs-6, mfsd-6, bug-1, sad-1, che-12, ZK287.1, olrn-1, nca-2, ida-1, C29H12.6, H11E01.3, qui-1, F54E4.3,
nep-11, zag-1, atln-2, cha-1, K09F5.6, H01G02.3, mgl-3, dgk-1, pde-4, kcnl-1, F54G2.1, cmk-1, cab-1, aat-5, sul-2, nlp-8, rpy-1, lad-2, egl-19, tmc-1, seb-3, kin-29, unc-36, kcc-2, dmsr-1,
B0198.3, F28E10.1, sol-1, unc-77, snt-4, camt-1, sng-1, ptp-1, mapk-15, Y9C2UA.1, jnk-1, lin-14, aex-3, dyc-1, Y73F8A.5, unc-9, W03G11.4, dgk-3, rhgf-1, pdf-1, bam-2, nrsn-1, gpa-7, F21D12.3, T12A7.2,
gbb-2, pef-1, egl-21, unc-10, frpr-9, dgk-5, fmil-1, jip-1, ZK265.7, jph-1, W05H12.1, spv-1, nlp-13, pde-1, slo-1, cdka-1, exp-2, syd-1, pdf-2, madd-4, zfh-2, nhr-1, cal-4, clh-2, sipa-1,
marc-5, inx-1, plx-2, nrx-1, frm-8, hif-1, unc-43, kin-1, flp-9, nep-26, ncx-4, eat-4, T13H5.1, nhr-40, ptl-1, unc-13, lim-9, unc-104, tag-180, C26D10.6, unc-1, lgc-39, acy-2, arcp-1, nlg-1
